Organism: Homo sapiens
Source: miEAA, miRWalk GO mature

microRNAs (140):
hsa-miR-545-3p hsa-miR-196b-5p hsa-miR-21-5p hsa-miR-30a-3p hsa-miR-22-3p hsa-miR-10a-5p hsa-miR-218-5p hsa-miR-708-5p hsa-miR-23b-3p hsa-miR-194-5p hsa-miR-148b-3p hsa-miR-200b-3p hsa-miR-181d-5p hsa-miR-103a-3p hsa-miR-145-5p hsa-miR-206 hsa-miR-30c-5p hsa-miR-125b-5p hsa-miR-193a-5p hsa-miR-149-5p hsa-miR-3200-3p hsa-miR-17-5p hsa-miR-423-3p hsa-miR-205-5p hsa-miR-133b
hsa-miR-18a-3p hsa-miR-26b-5p hsa-miR-92a-3p hsa-miR-107 hsa-miR-25-3p hsa-miR-181a-5p hsa-miR-27b-3p hsa-miR-23a-3p hsa-miR-92a-1-5p hsa-let-7c hsa-miR-138-5p hsa-let-7a-5p hsa-miR-296-3p hsa-miR-877-5p hsa-miR-34a-5p hsa-miR-33a-5p hsa-miR-423-5p hsa-miR-3943 hsa-miR-222-3p hsa-miR-375-3p hsa-miR-34b-3p hsa-miR-27a-3p hsa-miR-521 hsa-miR-335-5p hsa-miR-935
hsa-miR-19b-3p hsa-miR-331-3p hsa-miR-449a hsa-miR-320b hsa-miR-101-3p hsa-miR-101-5p hsa-miR-204-5p hsa-miR-130b-5p hsa-miR-338-3p hsa-miR-192-5p hsa-miR-199a-3p hsa-miR-185-5p hsa-miR-1303 hsa-miR-24-3p hsa-miR-615-3p hsa-let-7c-5p hsa-miR-324-5p hsa-miR-15b-5p hsa-miR-150-5p hsa-miR-197-3p hsa-miR-9-5p hsa-miR-99a-5p hsa-miR-34c-5p hsa-miR-196a-5p hsa-miR-744-5p
hsa-miR-505-3p hsa-miR-155-5p hsa-miR-93-3p hsa-miR-30b-5p hsa-miR-1296-5p hsa-miR-193b-3p hsa-miR-98-5p hsa-miR-451a hsa-miR-141-3p hsa-miR-340-5p hsa-miR-34b-5p hsa-miR-182-5p hsa-miR-106a-5p hsa-miR-449b-5p hsa-miR-7-5p hsa-miR-455-3p hsa-miR-324-3p hsa-miR-31-5p hsa-miR-93-5p hsa-miR-877-3p hsa-miR-30a-5p hsa-miR-320c hsa-miR-484 hsa-miR-1229-3p hsa-miR-1180-3p
hsa-let-7b-5p hsa-miR-449c-5p hsa-miR-18a-5p hsa-miR-132-3p hsa-miR-20a-5p hsa-miR-181b-5p hsa-miR-135a-5p hsa-miR-183-5p hsa-miR-562 hsa-miR-342-3p hsa-miR-186-5p hsa-miR-374a-5p hsa-miR-421 hsa-miR-429 hsa-miR-1226-3p hsa-miR-1-3p hsa-miR-26a-5p hsa-miR-32-5p hsa-miR-3144-3p hsa-miR-769-5p hsa-miR-338-5p hsa-miR-378a-3p hsa-miR-130a-3p hsa-miR-532-3p hsa-miR-200c-3p
hsa-miR-940 hsa-miR-30d-5p hsa-miR-124-3p hsa-miR-221-3p hsa-let-7f-5p hsa-miR-330-3p hsa-let-7g-5p hsa-miR-92b-3p hsa-miR-140-5p hsa-miR-23a-5p hsa-miR-100-5p hsa-miR-320a-3p hsa-miR-106b-5p hsa-miR-16-5p hsa-miR-215-5p

microRNA set: GO0032403 protein complex binding
